MP_BINUCLEATE
Mus musculus, MSigDB 2026.2.Mm, Mammalian Phenotype Ontology

two nuclei present per cell body when one is expected; often due to failed cytokinesis

Exact source: MP:0003708

Members (10):
- Birc5 (baculoviral IAP repeat-containing 5)
- Ctnnd1 (catenin delta 1)
- Daxx (Fas death domain-associated protein)
- Fzr1 (fizzy and cell division cycle 20 related 1)
- Glrx3 (glutaredoxin 3)
- Katnb1 (katanin p80 (WD40-containing) subunit B 1)
- Nek7 (NIMA (never in mitosis gene a)-related expressed kinase 7)
- Pds5b (PDS5 cohesin associated factor B)
- Pfn1 (profilin 1)
- Slc4a1 (solute carrier family 4 (anion exchanger), member 1)
